Organism: Mus musculus
Source: Mouse Genome Informatics, Mammalian Phenotype annotations of single-gene genotypes

Genes whose perturbation gives this phenotype (264):
- Foxo1 (forkhead box O1): Foxo1<tm2.1Dac>/Foxo1<tm2.1Dac> PMID:22055502
- Lepr: Lepr<Tg(Mth11)1Aig>/Lepr<Tg(Mth11)1Aig> PMID:10708583; Lepr<tm1Mgmj>/Lepr<tm1Mgmj> PMID:12594516; Lepr<db>/Lepr<db> PMID:12502493; 27 more
- Adipor2: Adipor2<tm1Tka>/Adipor2<tm1Tka> PMID:17268472
- Asf1a: Asf1a<tm1b(KOMP)Wtsi>/Asf1a<+>
- Farsa: Farsa<tm2a(EUCOMM)Wtsi>/Farsa<+>
- Ces2a: Ces2a<tm1(KOMP)Vlcg>/Ces2a<tm1(KOMP)Vlcg> PMID:37059417
- Otp: Otp<M1H>/Otp<+> PMID:29107289
- Elk1: Elk1<tm1.1(KOMP)Vlcg>/Y
- Lpin1 (lipin 1): Lpin1<fld>/Lpin1<fld> PMID:10884287
- Rbmx: Rbmx<tm2a(KOMP)Wtsi>/Rbmx<tm2a(KOMP)Wtsi>
- Irs1: Irs1<tm1Jos>/Irs1<tm1Jos> PMID:7526222; Irs1<tm1Tka>/Irs1<tm1Tka> PMID:7969452; Irs1<tm1Tka>/Irs1<tm1Tka> PMID:10749573; 5 more
- Casp4: Casp4<tm1b(KOMP)Wtsi>/Casp4<tm1b(KOMP)Wtsi>
- Gpr101: Gpr101<em7036Tac>/Y
- Aida (axin interactor, dorsalization associated): Aida<tm1.1Scli>/Aida<tm1.1Scli> PMID:29617643
- Mapk13: Mapk13<tm2.1Lex>/Mapk13<tm2.1Lex> PMID:19135240
- mt-Tl1: mt-Tl1<m1Jiha> PMID:35998911
- Lgals12: Lgals12<tm1Ftl>/Lgals12<tm1Ftl> PMID:21969596
- Dbh: Dbh<tm1Rpa>/Dbh<tm1Rpa> PMID:12959968
- Men1: Men1<tm1Ctre>/Men1<+> PMID:11158604
- Rps6ka3 (ribosomal protein S6 kinase A3): Rps6ka3<tm1Ljg>/Y PMID:12765942
- Gpr26: Gpr26<tm1Yugs>/Gpr26<tm1Yugs> PMID:22815809
- Kmt2b: Kmt2b<Gena263>/Kmt2b<+> PMID:23826075; Kmt2b<m1H>/Kmt2b<+> PMID:23826075; Kmt2b<tm1Afst>/Kmt2b<+> PMID:23826075
- Fstl3: Fstl3<tm1Alsc>/Fstl3<tm1Alsc> PMID:17229845
- Kcnh6: Kcnh6<em1Jkya>/Kcnh6<em1Jkya> PMID:30590050; Kcnh6<em2Jkya>/Kcnh6<em2Jkya> PMID:30590050
- Tyk2: Tyk2<tm1Shmd>/Tyk2<tm1Shmd> PMID:23217260
- Usp1: Usp1<tm1b(KOMP)Wtsi>/Usp1<tm1b(KOMP)Wtsi>
- Mc3r (melanocortin 3 receptor): Mc3r<tm1Lvp>/Mc3r<tm1Lvp> PMID:10973258; Mc3r<tm1Butl>/Mc3r<tm1Butl> PMID:21984834
- Txndc5: Txndc5<tm1.1(KOMP)Vlcg>/Txndc5<+>; Txndc5<tm1.1(KOMP)Vlcg>/Txndc5<tm1.1(KOMP)Vlcg>
- Dnajc3: Dnajc3<tm8663Wcl>/Dnajc3<tm8663Wcl> PMID:15793246
- Neil1: Neil1<tm1Rsld>/Neil1<tm1Rsld> PMID:16446448
- Adra2a: Adra2a<m1Btlr>/Adra2a<m1Btlr>
- Tbc1d1: Tbc1d1<Nobq1-NZO/HlBom>/? PMID:11151768
- Dnajc5g: Dnajc5g<tm1.1(KOMP)Vlcg>/Dnajc5g<+>
- Gpr61: Gpr61<tm1Dgen>/Gpr61<tm1Dgen> PMID:21971119
- Alkbh7: Alkbh7<tm1.1Klng>/Alkbh7<tm1.1Klng> PMID:23572141
- Prlhr: Prlhr<tm1Askr>/Prlhr<tm1Askr> PMID:14742914
- Mc4r: Mc4r<tm1Dhu>/Mc4r<tm1Dhu> PMID:9019399; Mc4r<tm1Lowl>/Mc4r<tm1Lowl> PMID:16269339; Mc4r<tm1Matsu>/Mc4r<tm1Matsu> PMID:31990961
- Nos3: Nos3<tm1Unc>/Nos3<tm1Unc> PMID:11457755; Nos3<tm3.1Plh>/Nos3<tm3.1Plh> PMID:23291238
- Npffr2: Npffr2<tm1.1Hhzg>/Npffr2<tm1.1Hhzg> PMID:30413707
- Crebbp (CREB binding protein): Crebbp<Gt(U-San)112Imeg>/Crebbp<+> PMID:11818964; Crebbp<tm1Few>/Crebbp<tm1Few> PMID:15146178; Crebbp<tm1Few>/Crebbp<+> PMID:15146178
- Atf4: Atf4<tm1Tow>/Atf4<tm1Tow> PMID:19726872
- Tub: Tub<tub>/Tub<tub> PMID:8606774; Tub<tub>/Tub<tub>
- Slc5a10: Slc5a10<tm1Csk>/Slc5a10<tm1Csk> PMID:23451068
- Cyp19a1: Cyp19a1<tm1Esi>/Cyp19a1<tm1Esi> PMID:11070087
- Spryd3: Spryd3<tm1b(EUCOMM)Hmgu>/Spryd3<tm1b(EUCOMM)Hmgu>
- Arnt2: Arnt2<em1Btlr>/Arnt2<em1Btlr> PMID:30563851
- Adamts15: Adamts15<tm1.1(KOMP)Vlcg>/Adamts15<tm1.1(KOMP)Vlcg>
- Pik3c2g: Pik3c2g<tm1Ehi>/Pik3c2g<tm1Ehi> PMID:26100075
- Kbtbd2: Kbtbd2<m1Btlr>/Kbtbd2<m1Btlr> PMID:27708159; Kbtbd2<em1Btlr>/Kbtbd2<em1Btlr> PMID:27708159
- Slc39a8: Slc39a8<tm1.1Brvo>/Slc39a8<tm1.1Brvo> PMID:35784893
- pnc: pnc/pnc
- Nucks1: Nucks1<tm1.2Vter>/Nucks1<tm1.2Vter> PMID:24931609
- Betalinc1: Betalinc1<tm1Suss>/Betalinc1<tm1Suss> PMID:26944677
- Pgr (progesterone receptor): Pgr<tm1Bwo>/Pgr<tm1Bwo> PMID:12438645
- Fam3b: Fam3b<tm1Bkht>/Fam3b<tm1Bkht> PMID:20566664
- Ghrhr: Ghrhr<lit>/Ghrhr<lit> PMID:15388648
- Iapp: Iapp<tm1Sgm>/Iapp<tm1Sgm> PMID:9753619
- Mss51: Mss51<tm1(KOMP)Vlcg>/Mss51<tm1(KOMP)Vlcg> PMID:29913553
- Abhd6: Abhd6<tm1a(EUCOMM)Hmgu>/Abhd6<tm1a(EUCOMM)Hmgu> PMID:24814481
- Cartpt: Cartpt<tm1Amgn>/Cartpt<tm1Amgn> PMID:15927717
- Ffar2: Ffar2<tm1Soff>/Ffar2<tm1Soff> PMID:25581519
- Nacad: Nacad<tm1(KOMP)Wtsi>/Nacad<tm1(KOMP)Wtsi>
- Acacb (acetyl-Coenzyme A carboxylase beta): Acacb<tm1.2Lowl>/Acacb<tm1.2Lowl> PMID:20368432
- Plin1: Plin1<tm1Cdl>/Plin1<tm1Cdl> PMID:11371650
- Cog3: Cog3<tm1b(EUCOMM)Hmgu>/Cog3<+>
- Plet1: Plet1<em1(IMPC)Wtsi>/Plet1<em1(IMPC)Wtsi>
- Adra1b: Adra1b<tm1Cta>/Adra1b<tm1Cta> PMID:14581480
- Sfxn3: Sfxn3<tm1b(KOMP)Wtsi>/Sfxn3<tm1b(KOMP)Wtsi>
- Pvr: Pvr<em1(IMPC)Wtsi>/Pvr<em1(IMPC)Wtsi>
- Zbtb32 (zinc finger and BTB domain containing 32): Zbtb32<tm1b(KOMP)Mbp>/Zbtb32<tm1b(KOMP)Mbp>
- Lipa: Lipa<tm1Hodu>/Lipa<tm1Hodu> PMID:11290820
- Psg27: Psg27<em1(IMPC)Wtsi>/Psg27<em1(IMPC)Wtsi>
- Trarg1: Trarg1<tm1a(KOMP)Wtsi>/Trarg1<tm1a(KOMP)Wtsi> PMID:26629404
- Ncald: Ncald<tm1.1(KOMP)Vlcg>/Ncald<tm1.1(KOMP)Vlcg>
- Ppara: Ppara<tm1Gonz>/Ppara<tm1Gonz> PMID:16054078
- Sik1: Sik1<tm1.2Berd>/Sik1<tm1.2Berd> PMID:26844205
- Ccl2: Ccl2<tm1Rol>/Ccl2<tm1Rol> PMID:17473219
- Sphkap: Sphkap<tm1.1Nina>/Sphkap<tm1.1Nina> PMID:28396589
- Osmr: Osmr<tm1Mtan>/Osmr<tm1Mtan> PMID:24695736
- Pdk4: Pdk4<tm1Rhar>/Pdk4<tm1Rhar> PMID:16606348
- Akt2: Akt2<tm1Rsg>/Akt2<tm1Rsg> PMID:12843127; Akt2<tm1.1Mbb>/Akt2<tm1.1Mbb> PMID:11387480; Akt2<tm1Hem>/Akt2<tm1Hem> PMID:16923958; 2 more
- Ceacam2: Ceacam2<tm1Snaj>/Ceacam2<tm1Snaj> PMID:20381490
- Glis3: Glis3<tm1Amj>/Glis3<tm1Amj> PMID:19273592
- Gm26330: Gm26330<em1Liuq>/Gm26330<em1Liuq> PMID:37329887
- Cav1: Cav1<tm1Mls>/Cav1<tm1Mls> PMID:12660144; Cav1<tm1Mls>/Cav1<tm1Mls> PMID:22326219
- Bdnf: Bdnf<tm1Par>/Bdnf<+> PMID:10611369
- Ipo7: Ipo7<em1(IMPC)Mbp>/Ipo7<+>
- Zeb1: Zeb1<Tw>/Zeb1<+> PMID:21980308; Zeb1<tm1.1Ajg>/Zeb1<tm2.1Ajg> PMID:21980308
- Ptgs2: Ptgs2<tm1Unc>/Ptgs2<+> PMID:11444591
- Prkab2: Prkab2<tm1.1Grst>/Prkab2<tm1.1Grst> PMID:20855892; Prkab2<Gt(AL0483)Wtsi>/Prkab2<Gt(AL0483)Wtsi> PMID:22586267
- Wdtc1: Wdtc1<Gt(RRF015)Byg>/Wdtc1<+> PMID:17767906
- Plaat3: Plaat3<tm1.1Hsul>/Plaat3<tm1.1Hsul> PMID:19136964
- Prlh: Prlh<tm1Taon>/Prlh<tm1Taon> PMID:19033670; Prlh<tm2Smln>/Prlh<tm2Smln> PMID:25176149
- Gnao1: Gnao1<tm3Lbi>/Gnao1<tm3Lbi> PMID:21220323
- Trappc10: Trappc10<tm1b(KOMP)Wtsi>/Trappc10<tm1b(KOMP)Wtsi>
- Ctf1: Ctf1<tm1Msd>/Ctf1<tm1Msd> PMID:21803294
- Prox1: Prox1<tm1Gco>/Prox1<+> PMID:16170315
- Ankhd1: Ankhd1<tm1a(KOMP)Wtsi>/Ankhd1<tm1a(KOMP)Wtsi>
- Adipor1: Adipor1<tm1Tka>/Adipor1<tm1Tka> PMID:17268472
- Crtc1: Crtc1<Gt(XK522)Byg>/Crtc1<Gt(XK522)Byg> PMID:18758446
- Dusp3: Dusp3<tm1b(KOMP)Wtsi>/Dusp3<tm1b(KOMP)Wtsi>
- Npy6r: Npy6r<tm1Hhzg>/Npy6r<tm1Hhzg> PMID:24411939
- Prkd1: Prkd1<em2(IMPC)Wtsi>/Prkd1<+>
- Terf2ip: Terf2ip<tm1.2Tdl>/Terf2ip<tm1.2Tdl> PMID:23791522
- Jmjd7: Jmjd7<em1(IMPC)Wtsi>/Jmjd7<em1(IMPC)Wtsi>
- Npy5r: Npy5r<tm1Rpa>/Npy5r<tm1Rpa> PMID:14525913
- Wdr13: Wdr13<tm1Kuma>/Y PMID:22715406
- Cd248: Cd248<tm1.1(KOMP)Vlcg>/Cd248<tm1.1(KOMP)Vlcg>
- Dpp4: Dpp4<tm1Nwa>/Dpp4<tm1Nwa> PMID:10823914
- Phpt1 (phosphohistidine phosphatase 1): Phpt1<tm1.1Eys>/Phpt1<tm1.1Eys> PMID:29440278
- Or12d17: Or12d17<em1Cya>/Or12d17<em1Cya> PMID:35108512
- Bbs4: Bbs4<Gt1Nk>/Bbs4<Gt1Nk> PMID:16794820
- Adipoq: Adipoq<tm1Ish>/Adipoq<tm1Ish> PMID:12068289
- Ankrd26: Ankrd26<Gt(XK525)Byg>/Ankrd26<Gt(XK525)Byg> PMID:18162531
- Ldlr: Ldlr<tm1Her>/Ldlr<tm1Her> PMID:12847522; Ldlr<tm1Her>/Ldlr<tm1Her> PMID:17960025
- Adgrb1: Adgrb1<tm2a(EUCOMM)Wtsi>/Adgrb1<tm2a(EUCOMM)Wtsi>
- Anxa1: Anxa1<tm1Rjf>/Anxa1<tm1Rjf> PMID:16835395
- 2010003K11Rik: 2010003K11Rik<em1Cya>/2010003K11Rik<em1Cya> PMID:35093589
- Adcyap1: Adcyap1<tm1Nms>/Adcyap1<tm1Nms> PMID:11579206
- Gckr: Gckr<tm1Bms>/Gckr<tm1Bms> PMID:10588736
- Adcyap1r1: Adcyap1r1<tm1Bbt>/Adcyap1r1<tm1Bbt> PMID:10792006
- Rabl2: Rabl2<tm1.1(KOMP)Wtsi>/Rabl2<tm1.1(KOMP)Wtsi>
- Bcar3: Bcar3<em1(IMPC)Mbp>/Bcar3<em1(IMPC)Mbp>
- Ntrk2: Ntrk2<tm1Mini>/Ntrk2<+> PMID:24619096
- Akr1b7 (aldo-keto reductase family 1, member B7): Akr1b7<tm1.1Anm>/Akr1b7<tm1.1Anm> PMID:22851578
- Oca2: Oca2<p-30PUb>/Oca2<p-x> PMID:15051828
- Il1r1: Il1r1<tm1Imx>/Il1r1<tm1Imx> PMID:16644674
- Nmu: Nmu<tm1Mko>/Nmu<tm1Mko> PMID:15448684
- Atxn2: Atxn2<tm1.1Aub>/Atxn2<tm1.1Aub> PMID:18250099
- Acad12: Acad12<tm1b(EUCOMM)Wtsi>/Acad12<tm1b(EUCOMM)Wtsi>
- Tnfaip3: Tnfaip3<m1Apb>/Tnfaip3<m1Apb> PMID:35464428
- Ghrl: Ghrl<tm1Mko>/Ghrl<tm1Mko> PMID:17130496
- Ralgapa1: Ralgapa1<tm1.1Schen>/Ralgapa1<tm1.1Schen> PMID:30989113
- Ppy: Ppy<tm1b(KOMP)Wtsi>/Ppy<tm1b(KOMP)Wtsi>
- a: A<y>/a PMID:5468422
- Fgf21: Fgf21<tm1Emf>/Fgf21<tm1Emf> PMID:19819944
- Enho: Enho<tm1.1Butl>/Enho<tm1.1Butl> PMID:22318315
- Fbf1: Fbf1<tm1a(EUCOMM)Wtsi>/Fbf1<tm1a(EUCOMM)Wtsi>
- Pcsk1: Pcsk1<em2Irli>/Pcsk1<em2Irli> PMID:35245347
- Brs3 (bombesin-like receptor 3): Brs3<tm1Hoh>/Brs3<tm1Hoh> PMID:9367152; Brs3<tm1Jfb>/Brs3<tm1Jfb> PMID:18039774
- Cxcr1: Cxcr1<tm1a(EUCOMM)Wtsi>/Cxcr1<tm1a(EUCOMM)Wtsi>
- Prdx5: Prdx5<tm1Dsle>/Prdx5<tm1Dsle> PMID:29777756
- Gnas: Gnas<tm4Lsw>/Gnas<+> PMID:15883378
- Hadh: Hadh<tm1Csta>/Hadh<tm1Csta> PMID:20670938; Hadh<Gt(RRM279)Byg>/Hadh<Gt(RRM279)Byg> PMID:21990309
- C1qtnf1: C1qtnf1<tm1Lex>/C1qtnf1<tm1Lex> PMID:27555298
- Wdfy2: Wdfy2<tm1.1Wgz>/Wdfy2<tm1.1Wgz> PMID:32641353
- Lipe: Lipe<tm1Land>/Lipe<tm1Land> PMID:12835327; Lipe<tm1b(KOMP)Wtsi>/Lipe<tm1b(KOMP)Wtsi>
- Ad: Ad/Ad PMID:420754; Ad/Ad<+> PMID:420754
- Celf4: Celf4<tm1a(EUCOMM)Wtsi>/Celf4<+>
- Ncoa2: Ncoa2<em1(IMPC)Mbp>/Ncoa2<+>
- Pik3r1: Pik3r1<tm1.1Geno>/Pik3r1<+> PMID:26974159
- Brd2: Brd2<Gt(RRT234)Byg>/Brd2<+> PMID:19883376
- Dhtkd1: Dhtkd1<tm1Zgwg>/Dhtkd1<tm1Zgwg> PMID:29661920
- Arid3a: Arid3a<tm1b(KOMP)Wtsi>/Arid3a<+>
- Ffar4: Ffar4<tm1Gdds>/Ffar4<tm1Gdds> PMID:22343897
- Stoml2: Stoml2<tm1(KOMP)Vlcg>/Stoml2<tm1(KOMP)Vlcg>
- Appl1: Appl1<Gt(RRS819)Byg>/Appl1<Gt(RRS819)Byg> PMID:24813896
- Tsc22d3: Tsc22d3<tm1.2Hum>/Y PMID:22556341
- Insr: Insr<tm1Dac>/Insr<tm1Dac> PMID:8528241; Insr<tm1Jja>/Insr<tm1Jja> PMID:8612577; Insr<tm1Shs>/Insr<+> PMID:15713666; 6 more
- Trappc9: Trappc9<tm1a(EUCOMM)Wtsi>/Trappc9<tm1a(EUCOMM)Wtsi>; Trappc9<tm1a(EUCOMM)Wtsi>/Trappc9<tm1a(EUCOMM)Wtsi> PMID:32877400
- Sik2: Sik2<tm1Lex>/Sik2<tm1Lex> PMID:24898145
- Htr2c: Htr2c<tm1Jul>/Y PMID:9771748
- Nudcd3: Nudcd3<em1(IMPC)Wtsi>/Nudcd3<em1(IMPC)Wtsi>
- Ces1g: Ces1g<tm1Reli>/Ces1g<tm1Reli> PMID:22806626
- Npbwr1: Npbwr1<tm1Rck>/Npbwr1<tm1Rck> PMID:12925742
- Slc2a8: Slc2a8<tm1Khm>/Slc2a8<tm1Khm> PMID:22822162
- Pyy: Pyy<tm1(cre)Hhzg>/Pyy<tm1(cre)Hhzg> PMID:16680491
- Angptl6: Angptl6<tm1Yo>/Angptl6<tm1Yo> PMID:15778720
- Exosc8: Exosc8<tm1.1(KOMP)Vlcg>/Exosc8<+>
- Mrap2: Mrap2<tm1a(EUCOMM)Wtsi>/Mrap2<tm1a(EUCOMM)Wtsi>
- Foxk2: Foxk2<tm1.2Sven>/Foxk2<tm1.2Sven> PMID:30700909
- Ndufb9: Ndufb9<tm1b(EUCOMM)Hmgu>/Ndufb9<+>
- Pdzd2 (PDZ domain containing 2): Pdzd2<Gt(S3-7A1)Sor>/Pdzd2<Gt(S3-7A1)Sor> PMID:19932150; Pdzd2<Gt(S7-9G1)Sor>/Pdzd2<Gt(S7-9G1)Sor> PMID:19932150
- Slc25a4: Slc25a4<tm1a(EUCOMM)Wtsi>/Slc25a4<tm1a(EUCOMM)Wtsi>
- Dcx: Dcx<tm1a(EUCOMM)Wtsi>/Y
- Herc1: Herc1<em3(IMPC)Wtsi>/Herc1<em3(IMPC)Wtsi>
- Pepd: Pepd<tm1a(KOMP)Wtsi>/Pepd<tm1a(KOMP)Wtsi>
- Larp4b: Larp4b<em1(IMPC)Wtsi>/Larp4b<em1(IMPC)Wtsi>
- Baiap2l1: Baiap2l1<tm1Zgh>/Baiap2l1<tm1Zgh> PMID:23896986
- Snap25: Snap25<tm1.1Bark>/Snap25<tm1.1Bark> PMID:26195742
- Lcmt1: Lcmt1<Gt(CSC099)Byg>/Lcmt1<Gt(CSC099)Byg> PMID:23840384
- Agtrap (angiotensin II, type I receptor-associated protein): Agtrap<tm1Tamk>/Agtrap<tm1Tamk> PMID:23902639
- Cpe: Cpe<fat>/Cpe<fat> PMID:2250094; Cpe<tm1Yplo>/Cpe<tm1Yplo> PMID:15358678
- Oprm1: Oprm1<tm1Jep>/Oprm1<tm1Jep> PMID:19221053
- Lmod3: Lmod3<em1(IMPC)Mbp>/Lmod3<em1(IMPC)Mbp>
- Hadha: Hadha<tm1Jib>/Hadha<+> PMID:15887119
- Agpat2: Agpat2<tm1Garg>/Agpat2<tm1Garg> PMID:19187773; Agpat2<Gt(OST438470)Lex>/Agpat2<Gt(OST438470)Lex> PMID:21051554
- Prxl2a: Prxl2a<tm1(KOMP)Vlcg>/Prxl2a<tm1(KOMP)Vlcg> PMID:26629401
- Bad: Bad<tm1Sjk>/Bad<tm1Sjk> PMID:18223655
- Pik3ca: Pik3ca<tm1Bvan>/Pik3ca<+> PMID:16625210
- Ppp2r2a (protein phosphatase 2, regulatory subunit B, alpha): Ppp2r2a<igt10>/Ppp2r2a<+> PMID:26868295
- Ninj2: Ninj2<em1Cqxu>/Ninj2<em1Cqxu> PMID:36504350
- Sim1: Sim1<tm1Fan>/Sim1<+> PMID:11448938; Sim1<tm1.1Az>/Sim1<+> PMID:14982752; Sim1<Rgsc646>/Sim1<+>
- Fabp2 (fatty acid binding protein 2, intestinal): Fabp2<tm1Mto>/Fabp2<tm1Mto> PMID:11023988
- Adcy9: Adcy9<tm1b(EUCOMM)Wtsi>/Adcy9<+>
- Cpt1c: Cpt1c<tm1Dhwu>/Cpt1c<tm1Dhwu> PMID:19224198
- Mlxipl: Mlxipl<tm1Kuy>/Mlxipl<tm1Kuy> PMID:15118080
- Prdx3: Prdx3<tm1Hjha>/Prdx3<tm1Hjha> PMID:21902452
- Pparg (peroxisome proliferator activated receptor gamma): Pparg<tm1Lja>/Pparg<+> PMID:15716267; Pparg<tm2(tTA)Yba>/Pparg<+> PMID:17921248; Pparg<tm3(tTA)Yba>/Pparg<+> PMID:17921248
- Ppp1r3c: Ppp1r3c<tm1Ars>/Ppp1r3c<+> PMID:12727934
- Kdm3a: Kdm3a<tm1.1Jsak>/Kdm3a<tm1.1Jsak> PMID:19624751
- Wdr37 (WD repeat domain 37): Wdr37<tm1a(KOMP)Wtsi>/Wdr37<tm1a(KOMP)Wtsi>
- Pias2: Pias2<tm1a(KOMP)Wtsi>/Pias2<tm1a(KOMP)Wtsi>
- Gt(ROSA)26Sor: Gt(ROSA)26Sor<tm1.1(CAG-Fto)Rdc>/Gt(ROSA)26Sor<tm1.1(CAG-Fto)Rdc> PMID:21076408; Gt(ROSA)26Sor<tm1(H1/tetO-RNAi:Pdpk1)Mrl>/Gt(ROSA)26Sor<+> PMID:21493594; Gt(ROSA)26Sor<tm3(H1/tetO-RNAi:Mir143)Jcbr>/Gt(ROSA)26Sor<+> PMID:21441927
- Glt8d2: Glt8d2<tm1a(KOMP)Wtsi>/Glt8d2<tm1a(KOMP)Wtsi>
- Trp53inp1: Trp53inp1<tm1Acar>/Trp53inp1<tm1Acar> PMID:25828351
- Gast: Gast<tm1(INS)Ez>/Gast<+> PMID:15731364
- Npy1r: Npy1r<tm1Tped>/Npy1r<tm1Tped> PMID:9623984; Npy1r<tm1Tped>/Npy1r<tm1Tped> PMID:11287097; Npy1r<tm1Mnak>/Npy1r<tm1Mnak> PMID:9861026
- Ide: Ide<Gt(OST132429)Lex>/Ide<Gt(OST132429)Lex> PMID:12634421
- Gpbar1: Gpbar1<tm1.2Auw>/Gpbar1<tm1.2Auw> PMID:19723493
- Kcnb1: Kcnb1<tm1Dgen>/Kcnb1<tm1Dgen> PMID:17767909
- Bscl2: Bscl2<tm1.2Gliu>/Bscl2<tm1.2Gliu> PMID:21551454; Bscl2<tm1.1Lchan>/Bscl2<tm1.1Lchan> PMID:22269949; Bscl2<tm1Geno>/Bscl2<tm1Geno> PMID:23680914
- Gng7: Gng7<tm1Lex>/Gng7<tm1Lex>
- Mir184: Mir184<tm1Ics>/Mir184<tm1Ics> PMID:24361012
- Igfbp3: Igfbp3<tm1Lex>/Igfbp3<tm1Lex> PMID:20926583
- Pde3b (phosphodiesterase 3B, cGMP-inhibited): Pde3b<tm1Yhc>/Pde3b<tm1Yhc> PMID:17143332
- Pomc: Pomc<tm1Low>/Pomc<tm1Low> PMID:12697680
- Hdc: Hdc<tm1Nagy>/Hdc<tm1Nagy> PMID:12960041
- Irs2: Irs2<tm1Tka>/Irs2<tm1Tka> PMID:11078455; Irs2<tm1Mfw>/Irs2<tm1Mfw> PMID:18288891
- Alms1: Alms1<Gt(XH152)Byg>/Alms1<Gt(XH152)Byg> PMID:16000322; Alms1<bbb>/Alms1<bbb>; Alms1<foz>/Alms1<foz> PMID:16516152; 2 more
- Sirt3: Sirt3<tm1.1Fwa>/Sirt3<tm1.1Fwa> PMID:21856199
- Selenbp1: Selenbp1<tm1b(KOMP)Wtsi>/Selenbp1<tm1b(KOMP)Wtsi>
- Cacna1f: Cacna1f<tm1.1(KOMP)Vlcg>/Cacna1f<tm1.1(KOMP)Vlcg>
- Tcf20: Tcf20<em1(IMPC)Wtsi>/Tcf20<em1(IMPC)Wtsi>
- Palb2: Palb2<tm1.1(KOMP)Vlcg>/Palb2<+>
- Ffar3: Ffar3<tm1Soff>/Ffar3<tm1Soff> PMID:25581519
- Lep: Lep<ob>/Lep<ob> PMID:15201286; Lep<ob>/Lep<ob> PMID:16394172; Lep<ob>/Lep<ob> PMID:12136396; 7 more
- Nnat (neuronatin): Nnat<tm1.2Geno>/Nnat<+> PMID:29864031
- Wrn: Wrn<tm1Led>/Wrn<tm1Led> PMID:16330174
- Abcg2: Abcg2<em1Omw>/Abcg2<em1Omw> PMID:32488095
- Hint2: Hint2<tm1.1Geno>/Hint2<tm1.1Geno> PMID:22961760
- Hrh3: Hrh3<tm1Kot>/Hrh3<tm1Kot> PMID:12488429
- Pcbd1: Pcbd1<tm1Grc>/Pcbd1<tm1Grc> PMID:12011081
- Lcn2: Lcn2<tm1Aade>/Lcn2<tm1Aade> PMID:20332347
- Ccar2: Ccar2<tm1Dac>/Ccar2<tm1Dac> PMID:26074075
- Igf1: Igf1<tm1.1Dlr>/Igf1<tm1.1Dlr> PMID:10537147
- Trpc4ap: Trpc4ap<em1Cya>/Trpc4ap<em1Cya> PMID:30765221
- Slc27a5 (solute carrier family 27 (fatty acid transporter), member 5): Slc27a5<tm1Asta>/Slc27a5<tm1Asta> PMID:16618416
- Alg2 (ALG2 alpha-1,3/1,6-mannosyltransferase): Alg2<tm1.1(KOMP)Vlcg>/Alg2<+>
- Arfgef3: Arfgef3<tm1Hong>/Arfgef3<tm1Hong> PMID:24711543
- C5ar2: C5ar2<tm1Gdy>/C5ar2<tm1Gdy> PMID:17641279
- Pold3: Pold3<tm1b(EUCOMM)Wtsi>/Pold3<+>
- Pcsk2: Pcsk2<tm1Dfs>/Pcsk2<tm1Dfs> PMID:24456331
- Tlr5: Tlr5<tm1Flv>/Tlr5<tm1Flv> PMID:20203013
- Lmna (lamin A): Lmna<tm1Stw>/Lmna<+> PMID:11855819
- Gucy2c: Gucy2c<tm1Gar>/Gucy2c<tm1Gar> PMID:21865642
- Sst: Sst<tm1Ute>/Sst<tm1Ute> PMID:21971153
- Tm59: Tm59/?
- Slc2a4: Slc2a4<tm1Mch>/Slc2a4<tm1Mch> PMID:7675081; Slc2a4<tm1Mch>/Slc2a4<+> PMID:9312184; Slc2a4<tm1Jdz>/Slc2a4<tm1Jdz> PMID:14664706
- Stim1: Stim1<tm3Ics>/Stim1<+> PMID:30576443
- Alx3: Alx3<tm1Hubr>/Alx3<tm1Hubr> PMID:21104068
- C1qtnf9: C1qtnf9<tm1(KOMP)Vlcg>/C1qtnf9<tm1(KOMP)Vlcg> PMID:24473438
- Tmem163: Tmem163<em1(IMPC)Mbp>/Tmem163<em1(IMPC)Mbp>
- Tm60: Tm60/?
- Thra: Thra<tm1Brnt>/Thra<+> PMID:12869545; Thra<tm1.1Fcas>/Thra<tm1.1Fcas> PMID:21914860
- Cavin1: Cavin1<tm1Pfp>/Cavin1<tm1Pfp> PMID:18840361
- Pdpk1: Pdpk1<tm1Dral>/Pdpk1<tm1Dral> PMID:18347057
- Socs2: Socs2<tm1Wehi>/Socs2<tm1Wehi> PMID:22562833
- Stx4a: Stx4a<tm1Jpes>/Stx4a<+> PMID:11375421
- Gck: Gck<m1Rge>/Gck<+> PMID:19952346
- Aqp7: Aqp7<tm1Chan>/Aqp7<tm1Chan> PMID:17576812
- Bnip3: Bnip3<em1(IMPC)Mbp>/Bnip3<em1(IMPC)Mbp>
- Tnks: Tnks<Gt(RRC239)Byg>/Tnks<Gt(RRC239)Byg> PMID:19651815
- Sec61b: Sec61b<em1(IMPC)Mbp>/Sec61b<em1(IMPC)Mbp>

Phenotype: increased circulating insulin level
greater than normal levels of insulin in blood
Identifier: MP:0002079
Synonyms: hyperinsulinaemia; hyperinsulinemia; hyperinsulinism
Parent terms: is a abnormal circulating insulin level; is a increased circulating hormone level
